Organism: Macaca mulatta
Source: Gene Ontology annotations
Aspect: molecular function
Evidence codes: IBA biological aspect of ancestor; IEA electronic annotation

Genes annotated directly (1):
- RBKS: enables, IBA; IEA

GO term: ribokinase activity
Catalysis of the reaction: ATP + D-ribose = ADP + D-ribose 5-phosphate.
Identifier: GO:0004747
Parent terms: is a phosphotransferase activity, alcohol group as acceptor; is a carbohydrate kinase activity
